# mitocytosis

Organism: Bos taurus
Source: Gene Ontology annotations
Aspect: biological process
Evidence codes: IBA biological aspect of ancestor; IEA electronic annotation

A migrasome-mediated selective removal of damaged mitochondria process that maintains mitochondrion homeostasis in migrating cells.

Genes annotated directly (2):
- EPCIP (exosomal polycystin 1 interacting protein): involved in, IBA; IEA
- PKD1 (polycystin 1, transient receptor potential channel interacting): involved in, IEA

Identifier: GO:0160040
Parent terms: is a mitochondrion distribution; is a establishment of mitochondrion localization; is a migracytosis
